# magnesium ion binding (GO:0000287)

Organism: Mus musculus
Source: miEAA, GO Annotations indirect mature

microRNAs (207):
mmu-miR-302d-3p mmu-miR-15a-5p mmu-miR-24-3p mmu-miR-3102-5p mmu-miR-467g mmu-miR-337-3p mmu-miR-150-5p mmu-miR-881-3p mmu-miR-3084-3p mmu-miR-3100-3p mmu-miR-1264-3p mmu-miR-758-3p mmu-miR-425-5p mmu-miR-466m-5p mmu-miR-669b-5p mmu-miR-362-3p mmu-miR-7001-3p mmu-miR-466l-5p mmu-miR-7a-1-3p mmu-miR-669g mmu-miR-290a-5p mmu-miR-129-1-3p mmu-miR-466n-3p mmu-miR-3072-3p mmu-miR-467f
mmu-miR-669m-5p mmu-miR-5125 mmu-miR-693-3p mmu-miR-694 mmu-miR-759 mmu-miR-7052-3p mmu-miR-1971 mmu-miR-665-3p mmu-miR-331-3p mmu-miR-139-5p mmu-miR-452-3p mmu-miR-431-5p mmu-miR-1892 mmu-miR-223-3p mmu-miR-495-3p mmu-miR-466n-5p mmu-miR-466m-3p mmu-miR-5104 mmu-miR-302b-3p mmu-miR-1b-5p mmu-miR-335-5p mmu-miR-546 mmu-miR-465b-3p mmu-miR-466d-5p mmu-miR-205-5p
mmu-miR-7211-5p mmu-miR-449a-5p mmu-miR-32-5p mmu-miR-691 mmu-miR-5135 mmu-miR-363-3p mmu-miR-3100-5p mmu-miR-7036a-3p mmu-miR-1968-5p mmu-miR-3087-3p mmu-miR-7a-2-3p mmu-miR-669e-5p mmu-miR-10a-5p mmu-miR-377-3p mmu-miR-501-5p mmu-miR-466d-3p mmu-miR-210-5p mmu-miR-3082-5p mmu-miR-34a-5p mmu-miR-297b-3p mmu-miR-1224-5p mmu-miR-1962 mmu-miR-1948-3p mmu-miR-216b-5p mmu-miR-466i-3p
mmu-miR-742-3p mmu-miR-466h-5p mmu-miR-21a-3p mmu-miR-3073a-5p mmu-miR-466o-3p mmu-miR-421-5p mmu-miR-804 mmu-miR-3076-5p mmu-miR-3470b mmu-miR-466h-3p mmu-miR-743b-3p mmu-miR-6970-3p mmu-miR-105 mmu-miR-7b-5p mmu-miR-25-3p mmu-miR-124-3p mmu-miR-302a-3p mmu-miR-590-3p mmu-miR-3473d mmu-miR-450b-3p mmu-miR-297a-5p mmu-miR-125b-5p mmu-miR-466e-3p mmu-miR-5101 mmu-miR-338-5p
mmu-miR-717 mmu-miR-10b-5p mmu-miR-17-5p mmu-miR-432 mmu-miR-297b-5p mmu-miR-92a-3p mmu-miR-1901 mmu-miR-1960 mmu-miR-3095-3p mmu-miR-669c-3p mmu-miR-1896 mmu-miR-466i-5p mmu-miR-34b-5p mmu-miR-3097-3p mmu-miR-324-3p mmu-miR-3074-5p mmu-miR-465a-3p mmu-miR-449b mmu-miR-92b-3p mmu-miR-5127 mmu-miR-1197-3p mmu-miR-339-5p mmu-miR-3064-5p mmu-miR-875-3p mmu-miR-298-5p
mmu-miR-3095-5p mmu-miR-3110-5p mmu-miR-129-2-3p mmu-miR-1192 mmu-miR-292a-5p mmu-miR-26a-5p mmu-miR-297c-5p mmu-miR-466p-3p mmu-miR-679-5p mmu-miR-155-5p mmu-miR-140-5p mmu-miR-3471 mmu-miR-466k mmu-miR-141-3p mmu-miR-485-5p mmu-miR-879-5p mmu-miR-339-3p mmu-miR-340-5p mmu-miR-323-5p mmu-miR-33-5p mmu-miR-181a-5p mmu-miR-451a mmu-miR-466b-3p mmu-miR-1199-5p mmu-miR-3085-3p
mmu-miR-1981-5p mmu-miR-34c-5p mmu-miR-743a-3p mmu-miR-374c-5p mmu-miR-295-3p mmu-miR-541-5p mmu-miR-3089-5p mmu-miR-1933-3p mmu-miR-466f-3p mmu-miR-466a-3p mmu-miR-9-5p mmu-miR-763 mmu-miR-136-5p mmu-miR-329-3p mmu-miR-3069-3p mmu-miR-466j mmu-miR-3065-5p mmu-miR-449c-5p mmu-miR-466q mmu-miR-30e-5p mmu-miR-294-3p mmu-miR-674-5p mmu-let-7b-5p mmu-miR-342-3p mmu-miR-669m-3p
mmu-miR-876-5p mmu-miR-676-3p mmu-miR-706 mmu-miR-709 mmu-miR-6934-3p mmu-miR-465c-3p mmu-miR-335-3p mmu-miR-367-3p mmu-miR-301b-3p mmu-miR-338-3p mmu-miR-3105-3p mmu-miR-669d-5p mmu-miR-5106 mmu-miR-291a-3p mmu-miR-361-5p mmu-miR-542-3p mmu-miR-466c-3p mmu-miR-19b-3p mmu-miR-133a-3p mmu-miR-654-3p mmu-miR-129-5p mmu-miR-1195 mmu-miR-703 mmu-miR-1a-3p mmu-miR-149-5p
mmu-miR-692 mmu-miR-704 mmu-miR-871-5p mmu-miR-190a-5p mmu-miR-181b-5p mmu-miR-362-5p mmu-miR-450b-5p
